Pathway: BIOCARTA_RACCYCD_PATHWAY
Species: Homo sapiens
Database: MSigDB C2, Enrichment Map gene sets

Genes (24):
- CCND1 (cyclin D1)
- CCNE1 (cyclin E1)
- CDK2 (cyclin dependent kinase 2)
- CDK4 (cyclin dependent kinase 4)
- CDK6 (cyclin dependent kinase 6)
- CDKN1A (cyclin dependent kinase inhibitor 1A)
- CDKN1B (cyclin dependent kinase inhibitor 1B)
- CHUK (component of inhibitor of nuclear factor kappa B kinase complex)
- HRAS (HRas proto-oncogene, GTPase)
- IKBKB (inhibitor of nuclear factor kappa B kinase subunit beta)
- IKBKG (inhibitor of nuclear factor kappa B kinase regulatory subunit gamma)
- MAPK1 (mitogen-activated protein kinase 1)
- MAPK3 (mitogen-activated protein kinase 3)
- NFKB1 (nuclear factor kappa B subunit 1)
- NFKBIA (NFKB inhibitor alpha)
- PAK1 (p21 (RAC1) activated kinase 1)
- PIK3CA (phosphatidylinositol-4,5-bisphosphate 3-kinase catalytic subunit alpha)
- PIK3R1 (phosphoinositide-3-kinase regulatory subunit 1)
- RAC1 (Rac family small GTPase 1)
- RAF1 (Raf-1 proto-oncogene, serine/threonine kinase)
- RB1 (RB transcriptional corepressor 1)
- RELA (RELA proto-oncogene, NF-kB subunit)
- RHOA (ras homolog family member A)
- TFDP1 (transcription factor Dp-1)
